Organism: Candida albicans SC5314
Source: Gene Ontology annotations
Aspect: biological process
Evidence codes: IBA biological aspect of ancestor; IEA electronic annotation

Genes annotated directly (1):
- MET15 (bifunctional cysteine synthase/O-acetylhomoserine aminocarboxypropyltransferase): acts upstream of or within, IEA | involved in, IBA

GO term: L-homocysteine biosynthetic process
The chemical reactions and pathways resulting in the formation of L-homocysteine.
Identifier: GO:0071269
Synonyms: L-homocysteine anabolism; L-homocysteine biosynthesis; L-homocysteine formation; L-homocysteine synthesis
Parent terms: is a sulfur amino acid biosynthetic process; is a serine family amino acid biosynthetic process; is a homocysteine metabolic process; is a non-proteinogenic amino acid biosynthetic process
